Organism: Danio rerio
Source: Alliance of Genome Resources disease annotations
Evidence codes: IEA electronic annotation

Associated genes (1):
- ppp2r3c (protein phosphatase 2, regulatory subunit B'', gamma): implicated via orthology, IEA based on PPP2R3C (Hsa)

Disease: spermatogenic failure 36
A spermatogenic failure characterized by spermatozoa showing anomalies of the head, acrosome, and nucleus of the sperm resulting in reduced fertility that has material basis in heterozygous mutation in the PPP2R3C gene on chromosome 14q13.2.
Identifier: DOID:0111921
Synonyms: SPGF36
Parent terms: is a autosomal dominant disease; is a spermatogenic failure
